Organism: Mus musculus
Source: Alliance of Genome Resources disease annotations
Evidence codes: IEA electronic annotation; TAS traceable author statement

Associated genes (16):
- Ahi1 (Abelson helper integration site 1): implicated, TAS (Ahi1<tm1Jgg>) PMID:19718039
- B9d1 (B9 protein domain 1): implicated via orthology, IEA based on mksr-1 (Cel)
- Cep290 (centrosomal protein 290): implicated, TAS (Cep290<Gt(CC0582)Wtsi>) PMID:24946806
- Cntrl (centriolin): implicated, TAS (Cntrl<b2b1468.1Clo>)
- Ift54 (intraflagellar transport 54): implicated via orthology, IEA based on ift54 (Dre)
- Iqcb1 (IQ calmodulin-binding motif containing 1): implicated via orthology, IEA based on IQCB1 (Hsa)
- Nphp1: implicated via orthology, IEA based on NPHP1 (Hsa), nphp-1 (Cel)
- Nphp3: implicated via orthology, IEA based on NPHP3 (Hsa)
- Nphp4: implicated via orthology, IEA based on NPHP4 (Hsa), nphp-4 (Cel)
- Rpgrip1l (Rpgrip1-like): implicated via orthology, IEA based on RPGRIP1L (Hsa)
- Sdccag8 (serologically defined colon cancer antigen 8): implicated, TAS (Sdccag8<Gt(OST40418)Lex>) PMID:24722439
- Slc41a1 (solute carrier family 41, member 1): implicated via orthology, IEA based on SLC41A1 (Hsa)
- Tmem67 (transmembrane protein 67): implicated via orthology, IEA based on TMEM67 (Hsa)
- Ttc21a (tetratricopeptide repeat domain 21A): implicated via orthology, IEA based on ift-139 (Cel)
- Ttc21b (tetratricopeptide repeat domain 21B): implicated via orthology, IEA based on ift-139 (Cel)
- Wwtr1 (WW domain containing transcription regulator 1): implicated, TAS (Wwtr1<tm1Whun>) PMID:17251353

Further genes annotated to more specific terms (11):
- Anks6 (ankyrin repeat and sterile alpha motif domain containing 6)
- Cep164 (centrosomal protein 164)
- Cep83 (centrosomal protein 83)
- Dcdc2a (doublecortin domain containing 2a)
- Glis2 (GLIS family zinc finger 2)
- Invs (inversin)
- Mapkbp1 (mitogen-activated protein kinase binding protein 1)
- Nek8 (NIMA (never in mitosis gene a)-related expressed kinase 8)
- Wdr19 (WD repeat domain 19)
- Xpnpep3 (X-prolyl aminopeptidase 3, mitochondrial)
- Zfp423 (zinc finger protein 423)

Disease: nephronophthisis
A kidney disease that is characterized by a chronic tubulointerstitial nephritis that progress to terminal renal failure during the second decade (juvenile form) or before the age of 5 years (infantile form) resulting from dysfunction of ciliary proteins (ciliopathy).
Identifier: DOID:12712
Synonyms: medullary cystic disease; medullary cystic kidney
Parent terms: is a autosomal recessive disease; is a cystic kidney disease
Child terms with annotated genes: nephronophthisis 1 (1); nephronophthisis 2 (1); nephronophthisis 3 (1); nephronophthisis 4 (1); nephronophthisis 7 (1); nephronophthisis-like nephropathy 1 (1); nephronophthisis 11 (1); nephronophthisis 12 (1); nephronophthisis 9 (1); nephronophthisis 13 (1); nephronophthisis 14 (1); nephronophthisis 15 (1); nephronophthisis 16 (1); nephronophthisis 18 (1); nephronophthisis 19 (1); nephronophthisis 20 (1)
